Organism: Mus musculus
Source: CellMarker 2.0
Tissue: Head and Neck
Condition: Head and neck squamous cell carcinoma

Marker genes (1):
- Slc3a2 (solute carrier family 3 (activators of dibasic and neutral amino acid transport), member 2): experiment (PMID 30670494)

Cell type: Cancer stem cell, Head and Neck, Head and neck squamous cell carcinoma
Papers: The CD99 Heavy Chain Is a Marker and Regulator of Head and Neck Squamous Cell Carcinoma Radiosensitivity. Clinical cancer research : an official journal of the American Association for 2019 (PMID 30670494)
